negative regulation of interleukin-4 production (GO:0032713)
Mus musculus, miEAA, GO Annotations mature

microRNAs (3):
mmu-miR-155-5p mmu-miR-487b-3p mmu-miR-200b-3p
